Disease: Serum LDL cholesterol measurement
Species: Homo sapiens
Database: DisGeNET, all sources
UMLS: C0428474
Class: Laboratory Procedure

Score 0.1 to 0.3 (269):
SERPINA3, ABCA4, ABO, ACADM, ADCY2, PARP1, ADRA1B, ADRB3, ACAN, AGTR1, APOB, APOC1, APOC4, APOE, APOH, APP, FAS, AR, ARG1, ARRB1, SERPINC1, ATM, ATP1A2, BCL3, BDKRB1,
BRCA2, C8A, MYRF, TMEM258, CASP3, CD4, CD36, CD40, CDKN2A, CEBPB, CETP, CHAT, CNR1, CNTF, COL4A1, COL9A1, COL11A2, CR1L, CSNK1G3, NCAN, CYP2B6, ACE, DHCR7, ECE1, ECHS1,
EDN2, EDN3, CELSR2, ESR1, MECOM, F2R, F3, F7, FANCD2, FRK, FUT3, GCKR, GPX1, GSK3B, GSR, GSTA1, HFE, HLA-DRA, HMGCR, HPR, HTR2A, HTR2B, ICAM1, IKBKB, IL1RAP,
IL12B, IL13RA2, ILF3, IRF3, IRS1, ITGB3, JAK1, KCNE1, KCNH2, KDR, KLC1, LAIR1, LCAT, LDLR, LEPR, LIPC, FADS1, LPA, LRP1, LRP2, BORCS8-MEF2B, MMP13, MMP14, MSRA, NEB,
NOS1, SERPINB2, PBX3, PDE4B, PGR, SERPINB10, PLA2G5, PLEC, PPARA, PPARD, PPARG, PRKCQ, PRKDC, PSMB10, PSMD1, PTAFR, PTGS1, NECTIN2, ABCD3, RASA1, RXRA, RYR2, SORT1, ATXN2, ST3GAL4,
SLC4A1, SLC22A1, SMARCA4, STAT6, SYN1, TAGLN, HNF1A, TCF7L2, TF, TFPI, TGFBR1, TGFBR2, TGFBR3, TLR3, TOP1, TPM1, TRAF2, TRH, VCL, VDR, VLDLR, WFS1, XRCC3, LRP8, ALMS1,
CUBN, CSRP3, ANXA9, CYP4F2, SCARF1, ABCB11, DNAH11, ABCC3, RIPK1, NR1I2, ZPR1, MTMR3, PCSK7, KL, FADS2, MED23, BAG4, BCAR1, NCOR1, NOS1AP, AKT3, KCNE3, SH2B3, GPC6, CERT1,
NAMPT, ABCC4, TOMM40, NRG3, SDCCAG8, NLRP1, EHBP1, DNAJC13, USP24, MAU2, PLA2G15, LMOD1, MTHFD1L, UBXN7, CPAMD8, LSM1, ANGPTL3, NPC1L1, GMIP, PRKAG2, TUBA8, UGT1A10, UGT1A8, UGT1A7, UGT1A6,
UGT1A5, UGT1A9, UGT1A4, UGT1A1, UGT1A3, LEPROT, GATAD2A, CDKAL1, CMTM6, TXNL4B, RIF1, MACO1, SOX6, PEX26, FOXJ2, FMN2, PDXP, CPA6, STARD9, NYNRIN, GPAM, SUGP1, PCTP, LDAH, ABCG5,
ABCG8, MTARC1, NAA25, PBX4, TLR10, MYLK2, DOCK7, SLC25A21, UCN2, STARD13, MYOCD, TIRAP, SORCS1, EFCAB13, CPT1C, PPARGC1B, SPTY2D1, SPC24, IL23R, VPS13B, PRIMPOL, COL24A1, PCSK9, GPX6, OFCC1,
HNF1A-AS1, DOK7, MYBPHL, RAB15, ZFP91-CNTF, C1orf141, VLDLR-AS1, BORCS8, CDKN2B-AS1, INHCAP, MEF2B, LINC01723, CPB2-AS1, CHURC1-FNTB, APOC4-APOC2, STARD13-AS, IL12A-AS1, CSRP3-AS1, LINC02741
